Organism: Homo sapiens
Source: miEAA, NPInter precursor

microRNAs (3):
- hsa-mir-448
- hsa-mir-6766
- hsa-mir-6807

microRNA set: NDUFA4
